Cell type: Early osteoblastic cell, Bone marrow
Species: Mus musculus
Database: CellMarker 2.0
Papers: 5'-hydroxy Auraptene stimulates osteoblast differentiation of bone marrow-derived mesenchymal stem cells via a BMP-dependent mechanism. Journal of biomedical science 2019 (PMID 31277646)
Tissue: Bone marrow
Condition: normal

Marker genes (4):
- Atrnl1 (attractin like 1): reported as Alp; experiment (PMID 31277646)
- Runx2 (runt related transcription factor 2): experiment (PMID 31277646)
- Msx2 (msh homeobox 2): experiment (PMID 31277646)
- Col1a1 (collagen, type I, alpha 1): experiment (PMID 31277646)
